Organism: Homo sapiens
Source: Enrichr library Rummagene kinases
Set type: gene sets mined from supplementary tables of open-access papers
Resource: https://rummagene.com/

Genes (11):
GRK5 XRCC1 CCDC18 CEBPA RANBP2 IGSF8 P4HTM FLT3 SPEN WT1 BTRC

Gene set: PMC9389773-12943 2022 1635 MOESM3 ESM.xlsx-s2275 FLT3-ITD-Unnamed 6 FLT3
Study: PMC9389773
